congenital myasthenic syndrome 3A
Xenopus laevis, Alliance of Genome Resources disease annotations

A congenital myasthenic syndrome characterized by autosomal dominant inheritance of postsynaptic neuromuscular junction defects resulting in prolonged synaptic currents and early-onset progressive muscle weakness that has material basis in heterozygous mutation in the CHRND gene on chromosome 2q37.

Identifier: DOID:0110666
Synonyms: CMS3A; congenital myasthenic syndrome 3A, slow-channel
Parent terms: is a autosomal dominant disease; is a congenital myasthenic syndrome
Evidence codes: IEA electronic annotation

Associated genes (1):
- chrnd.L (cholinergic receptor, nicotinic delta L homeolog): implicated via orthology, IEA based on CHRND (Hsa)
